# SYT12

Organism: Homo sapiens
Source: miEAA, miRTarBase mature

microRNAs (2):
hsa-miR-146a-5p, hsa-miR-335-5p
